Gene list: Basal Ganglia Diseases
Species: Homo sapiens
Database: Harmonizome dataset HuGE Navigator Gene-Phenotype Associations
Set type: phenotype
Association: gene-phenotype associations by automated GWAS curation
Measurement: genetic association by text-mining

Genes (25):
- ACE (angiotensin I converting enzyme)
- COMT (catechol-O-methyltransferase)
- APOE (apolipoprotein E)
- BDNF (brain derived neurotrophic factor)
- HTR2C (5-hydroxytryptamine receptor 2C)
- TNF (tumor necrosis factor)
- MAOA (monoamine oxidase A)
- SLC6A3 (solute carrier family 6 member 3)
- GBA1 (glucosylceramidase beta 1)
- AKT1 (AKT serine/threonine kinase 1)
- DRD3 (dopamine receptor D3)
- SLC20A2 (solute carrier family 20 member 2)
- GRIK3 (glutamate ionotropic receptor kainate type subunit 3)
- MTHFR (methylenetetrahydrofolate reductase)
- CYP2D6 (cytochrome P450 family 2 subfamily D member 6 (gene/pseudogene))
- VEGFA (vascular endothelial growth factor A)
- MAOB (monoamine oxidase B)
- SLC6A4 (solute carrier family 6 member 4)
- ATP1A3 (ATPase Na+/K+ transporting subunit alpha 3)
- CAT (catalase)
- GPX1 (glutathione peroxidase 1)
- SOD2 (superoxide dismutase 2)
- DRD2 (dopamine receptor D2)
- C9orf72 (C9orf72-SMCR8 complex subunit)
- HTR2A (5-hydroxytryptamine receptor 2A)
